Methylenetetrahydrofolate Reductase Deficiency
Homo sapiens, Rat Genome Database disease ontology annotations

Identifier: DOID:9001648
Synonyms: GENERALIZED CEREBRAL ATROPHY/HYPOPLASIA; HOMOCYSTEINEMIA DUE TO MTHFR DEFICIENCY; HOMOCYSTEINURIA DUE TO MTHFR DEFICIENCY; HOMOCYSTINURIA DUE TO DEFICIENCY OF N(5,10)-METHYLENETETRAHYDROFOLATE REDUCTASE ACTIVITY; HOMOCYSTINURIA DUE TO METHYLENE TETRAHYDROFOLATE REDUCTASE DEFICIENCY; Homocystinuria due to MTHFR Deficiency
Parent terms: is a psychotic disorder; is a Muscle Spasticity; is a homocystinuria
Evidence codes: EXP inferred from experiment; IAGP association of genotype and phenotype

Genes annotated directly (5):
- GFAP (glial fibrillary acidic protein): IAGP from ClinVar
- MTHFR (methylenetetrahydrofolate reductase): EXP from CTD; IAGP from ClinVar; IAGP from OMIM; 25 more
- POLG (DNA polymerase gamma, catalytic subunit): IAGP from ClinVar PMID:26467025
- SNRNP200 (small nuclear ribonucleoprotein U5 subunit 200): IAGP from ClinVar
- TBCE (tubulin folding cofactor E): IAGP from ClinVar
